Gene set: Horsepox virus HSPV112 (DEAD-like helicases superfamily)
Species: Homo sapiens
Database: Enrichr library Virus-Host PPI P-HIPSTer 2020
Set type: human proteins that interact, or are predicted to interact, with a virus or viral protein
Resource: http://phipster.org/

Genes (32):
- APP (amyloid beta precursor protein)
- ATM (ATM serine/threonine kinase)
- BAG3 (BAG cochaperone 3)
- BRCA1 (BRCA1 DNA repair associated)
- CDK2 (cyclin dependent kinase 2)
- CHD1 (chromodomain helicase DNA binding protein 1)
- CHD1L (chromodomain helicase DNA binding protein 1 like)
- CHD2 (chromodomain helicase DNA binding protein 2)
- DDX3X (DEAD-box helicase 3 X-linked)
- EIF4A3 (eukaryotic translation initiation factor 4A3)
- ELAVL1 (ELAV like RNA binding protein 1)
- EP300 (EP300 lysine acetyltransferase)
- ESR1 (estrogen receptor 1)
- GRB2 (growth factor receptor bound protein 2)
- MAGOH (mago homolog, exon junction complex subunit)
- PABPC1 (poly(A) binding protein cytoplasmic 1)
- PKM (pyruvate kinase M1/2)
- PSMD4 (proteasome 26S subunit ubiquitin receptor, non-ATPase 4)
- RB1 (RB transcriptional corepressor 1)
- RBL1 (RB transcriptional corepressor like 1)
- RBL2 (RB transcriptional corepressor like 2)
- SMARCA4 (SWI/SNF related BAF chromatin remodeling complex subunit ATPase 4)
- SMARCA5 (SNF2 related chromatin remodeling ATPase 5)
- SMARCAD1 (SNF2 related chromatin remodeling ATPase with DExD box 1)
- SMARCAL1 (SNF2 related chromatin remodeling annealing helicase 1)
- STAT1 (signal transducer and activator of transcription 1)
- TERF1 (telomeric repeat binding factor 1)
- TERF2 (telomeric repeat binding factor 2)
- VCP (valosin containing protein)
- YWHAG (tyrosine 3-monooxygenase/tryptophan 5-monooxygenase activation protein gamma)
- YWHAQ (tyrosine 3-monooxygenase/tryptophan 5-monooxygenase activation protein theta)
- YWHAZ (tyrosine 3-monooxygenase/tryptophan 5-monooxygenase activation protein zeta)
